Disease: Alcoholic Liver Diseases
Species: Homo sapiens
Database: DisGeNET, all sources
UMLS: C0023896
Class: Disease or Syndrome

Score 0.3 or more (6):
PNPLA3, SPP1, CYP2E1, PPARD, RBP4, TNF

Score 0.1 to 0.3 (19):
HFE, IL1B, CXCL1, HIF1A, CAV1, CD27, CD59, EIF2S1, CXCL2, IGF2, LPL, MIF, MMP9, OTC, CXCL6, TBXAS1, PSMD14, UCHL5, SLC39A13

Score below 0.1, mostly text-mined (170):
ALDH2, TLR4, HAMP, CD14, ADH1B, GSTM1, IL10, AKR1A1, ADH1C, IL6, SIRT1, TM6SF2, AVP, GPT, HLA-A, NFE2L2, PPARA, CCL2, STAT3, TGFB1, HPGDS, ACTB, AFP, AKT1, ABCD1,
CNR1, ELANE, GABPA, GSTT1, HMGB1, IL1A, IL1RN, CXCL8, SOD2, ST8SIA4, ADIPOQ, NR1H4, RIPK3, MPRIP, IL22, GOLM1, HSD17B13, MIR21, NAT2, PLIN2, ADH1A, ADH4, ADH5, ADM, AGTR1,
AKT2, ALDH1A1, ALDH1B1, AKR1B1, ALOX15, APOA1, BMAL1, ARRB2, CASP1, CDKN2A, CEACAM5, MAPK14, NCAN, CCN2, CTLA4, CYP1A1, ACE, DDIT3, EGR1, EPHX1, MTOR, FUT1, GLS, GSTA4, GSTP1,
HK2, HLA-DOA, HSPA5, HSPG2, IL1R1, IL2, IL6ST, IL12B, IL16, IRF3, KRT8, KRT18, LEP, MAT1A, MIP, MSH2, MUC2, NFE2, NFKB1, P2RX7, PIK3CA, PIK3CB, PIK3CD, PIK3CG, PMS2,
PPARG, PSMC5, ROS1, S100A4, SAA1, SAA2, CCL5, SELE, SFRP5, ST6GAL1, SKP2, STIM1, TGFA, TLR2, UCHL1, UCP2, UROD, VLDLR, TRPV1, XBP1, ARID1A, ABCB11, NR1I2, MYOM2, XPR1,
PPIG, CHST3, ZEB2, AKT3, NAMPT, FST, YME1L1, SIRT3, SF3B3, CLEC4E, FGF21, IL37, IL19, NOX4, DERL2, PIWIL2, RETN, SPHK2, NXN, DEPTOR, MBOAT7, LIN28A, HDAC11, PPP1R2C, IL33,
TNFRSF13C, REG3G, SLCO6A1, DOCK11, CERS6, PCSK9, HCAR2, FFAR4, GSTK1, MIR122, MIR155, MIR200A, MIR203A, MIR212, MIR223, MIR30E, MIR34A, MIR570, KRT8P3, PSC
